Transcription factor: SHOX2 (SHOX homeobox 2)
Species: Homo sapiens
Database: ChEA3 tissue library, breast
Content: genes co-expressed with the factor in samples of this tissue

Co-expressed genes (300):
ZEB1, GFPT2, VIM, OAF, TWIST1, SSH1, ANTXR2, ADAMTS12, STX2, HAS2, TIMP2, LOX, SH2B3, ADAMTS6, TMEM158, GPX8, FKBP7, SYDE1, CFL2, MXRA7, LARP6, TRAM2, GPR176, FEZ2, MAP7D3,
PPP1R18, SHC3, MAP4K4, ETV1, TWIST2, LAYN, LIX1L, CMTM3, HRH1, LOXL2, CRTAP, FSTL1, FAM171A1, KANK2, COL6A3, LPAR1, MSC, ELK3, RAI14, BAG2, CCDC25, BICC1, SGCB, P4HA3, PDE4A,
IGFBP7, NECTIN3, TK2, RCN3, COL5A1, PLAUR, LINC02693, RFX8, SLC25A37, PTGFR, SPOCK1, POLR3D, SPDL1, PHC2, RCN1, CCR10, NMT2, PRR16, GREM1, MAP1B, EMP3, DSEL, MMP2, FGF5, BDKRB1,
ING2, ZNF804A, LSMEM2, PALM2AKAP2, BCAT1, PGBD1, SH3KBP1, ETS1, FOXA2, TMEM255B, POLR2L, COL13A1, HIC1, EIF2S2, MMP14, COLGALT1, MAFF, ADAMTS2, P2RY11, TMEM200B, AP1M1, PDGFRA, HABP4, JCAD, POFUT4,
ITPRIP, RP11-542C16.2, HOXC6, RFTN1, ASB1, VEGFC, FOSL1, TCEAL9, SNX21, KHSRP, SLC36A4, UPF3AP2, HEG1, CCN1, NREP, ADAM12, SEPTIN11, MICU3, TMEM171, NLGN2, RECK, ZNF395, SPON2, GNAI2, THY1,
CLSPN, ZCCHC24, SCARF2, PLIN3, AC027612.6, EPB41L2, BRI3, NT5E, STAMBPL1, ABL2, FGF7, RNF8, EVC, GTSE1, RP11-529J17.3, GAS1, MARCKS, ARHGAP24, FBXO17, DZIP1L, ANTXR1, CARD6, CCDC50, PLIN2, AXL,
FAM133DP, ZNF697, TPM2, CNRIP1, RBPJ, GPANK1, GTF2IRD1P1, CCDC107, GTF2H5, HMGN1P38, PAPPA, RBFOX2, MSANTD3, TRABD2A, NACA4P, P3H1, EXTL2, FTL, LPXN, GPR161, MMP19, NGF, RIN2, PRKAR2A, DENND5A,
MARCHF4, EFEMP2, ARHGEF10, TMEM223, FBN1, HOXC8, BDNF, DSN1, ADM, PTCD1, SH3GLB1, FAM114A1, CNTNAP1, UQCC5, NABP1, RP11-641D5.1, COL6A1, APCDD1L, BRD7, RBMS2, RP11-324H7.1, SNAPC1, LY96, RAB41, HMGN5,
FAM43A, EXT1, GLIS1, NDUFAF2, CYTH3, ANXA5, PHKG1, COL1A1, SLCO1B3, MAFG, MSN, HSD17B11, PTPRM, COL1A2, RPL31P11, NUMBL, SLITRK5, SLC17A9, RGMB, NEDD4L, CBARP, METAP2, PRKCA, XXBAC-BCX105D18.9, RNASEK-C17orf49,
IGFBP4, ACO1, ERCC2, CETN3, DPP4, RNASEH2C, RPL27A, TTL, GPATCH11, TTF1, TIMM13, COL5A2, TBC1D3I, AC009237.17, AC009238.7, SHOX, SNRPF, HPCAL1, RWDD1, NID1, CATSPERH, CSGALNACT2, RAB13, BTN2A1, SYNC,
CDH2, CCDC80, VDAC1P8, CWC27, NPR2, PLTP, BEND6, EPDR1, MAPK12, CZIB, CEP170, TMEM92, ITGA5, POLR2E, ELAVL1, PPT2, PRRX1, MRGBP, GBE1, KIFC3, HACD1, WNT5A, RP11-356M20.2, FOXP1, MYO10,
B3GNT9, EPHB2, PLEKHA3, EPHA5, SAR1A, ZNF428, TSPAN5, SPART, FZD2, CCN4, LIMK1, SLC39A14, RNF168, MTCL1, COL6A2, TYW3, EIF2AK4, TBCA, CLMP, CHST11, CD99, DDX10, RSPH9, SLITRK2, NSA2
